microRNA set: Tcf12
Species: Mus musculus
Database: miEAA, miRTarBase mature

microRNAs (9):
mmu-miR-466q, mmu-miR-7685-5p, mmu-miR-329-3p, mmu-miR-467f, mmu-miR-6901-3p, mmu-miR-466f-3p, mmu-miR-669c-3p, mmu-miR-362-3p, mmu-miR-6940-3p
